GUCY2F (guanylate cyclase 2F, retinal)
Homo sapiens, KEA3, GTEx.coexp library

Content: genes co-expressed with the kinase across GTEx samples

Co-expressed genes (300):
EFCAB12, CDHR4, SPATS1, LRRIQ1, TLE4, CFAP95, DYRK4, MDH1B, NSUN7, TTLL10, FHAD1, ANKMY1, CDK5RAP2, ARMH2, DLEC1, CATSPERD, CFAP144, C22orf15, DNAH17, SLC22A14, CCDC60, CXorf65, HOATZ, STK33, CFAP300,
CATSPER1, DCDC2B, CFAP52, CATIP, FLACC1, CMTM1, LINC02166, ARMH1, RAB36, TACC3, KIAA2012, SAXO2, ATP6V1E2, GRIN3B, CFAP58, CFAP65, VWA5B1, C21orf58, RIBC2, SNTN, DNAI4, ODAD3, CFAP107, LY6G5C, NSMCE1-DT,
ZNF20, CFAP100, PCDHB1, ODAD4, SLC22A16, TEX22, TSGA10, RSPH1, PIERCE1, SIRPD, CCDC157, JARID2-AS1, SAXO4, DNAAF6, ANKUB1, DNAI7, ANKRD42, LRRC46, CIMIP1, CCDC13, GALNS, LRRC74B, DNAI2, CFAP90, RSPH14,
CFAP57, GPR135, FBXL13, SPAG8, VWA3B, FAM238A, AK9, CIMAP3, TMEM212, WDR54, SPDYA, LMNTD1, CBL, CFAP99, PACRG, TSNAXIP1, DACT3-AS1, CCDC17, HYDIN, CLXN, MAK, DNAH1, NT5DC4, ARID3B, CFAP221,
DTHD1, C3orf86P, LINC01970, DNAH7, CAPSL, NELFE, CFAP46, TUBA4B, ZNF746, BBOF1, CFAP77, CCDC181, CXCL16, ODAD2, CFAP47, USP32, ZBBX, TEKT4, FOXJ1, AGBL2, ZMYND15, RABIF, VRK3, SDK2, DNALI1,
MAPK15, LRRC23, DRC3, ADGB, HDAC4-AS1, SUPT20H, CLEC18A, IL13RA2, DNAJB13, LRRC43, RSPH10B2, TTLL4, NOXRED1, C1orf87, DRC2, VWA3A, ZNF474, MAP3K19, LRTOMT, TMEM190, EFHB, ZNF516, SPMIP6, DRC7, FAM227A,
DUSP18, ZNF646, HENMT1, VCF1, SPATC1, C1orf141, MTX1, CNTRL, FBXO15, CSNK1A1L, EXOSC4, LINC01267, CIBAR2, EFCAB10, CCDC74A, TTLL9, PPP1R42, CCDC30, MROH9, CCNA1, ZNF487, CFAP299, RSPH9, KIF27, GLB1L,
DRC1, SOFU1, DAW1, CROCC2, FAM53C, RSPH10B, DNAH3, WDR38, FNDC7, TTC21A, CFAP206, CCDC81, GLIPR1, PNPLA6, GK3, C2orf42, CFAP119, CFAP251, GAA, NEK5, DNAH12, OR14J1, CFAP161, SPAG17, CCDC33,
RFX1, GARIN1A, PPP2R3C, TZMP1, ODAD1, CFAP43, ZNF200, TDRD9, DNAI1, DYNLT4, SPATA18, FANK1, SPACDR, C11orf16, ANKRD66, SPA17, CNGA4, LRRC71, LRRC56, EHD1, WDR93, ARMC12, CFAP54, CFAP96, IQCN,
TEKT2, PXYLP1, CEP19, PRMT2IP, TEKT1, SPAG6, DRC10, SAMD15, ZIM3, DNAH6, FAM209B, CFAP276, NRG3-AS1, DNAH9, DNAH2, SPATA1, REM2, APH1B, ARRDC5, ARMC3, TTC23L, EFCAB8, CNOT10, PRR29, CCDC40,
LDLRAD1, RP1, CFAP157, OLAH, LINC02194, SLC39A3, DNAAF3, ABHD16B, CFAP70, LRCH4, CFAP45, SLC9C2, TMEM232, ZNF473, RSPH4A, LINC01392, SLC26A8, MAP1S, RIBC1, C11orf97, IFT56, CFAP74, EGLN2, CCDC180, ARMC2,
CFAP141, C6orf118, IQCH, DPCD, UIMC1, LINC01580, DNAAF1, CFAP92, SPATA17, AKAP14, RFX2, FAM209A, PPIL6, CCDC74B, TTC16, PSENEN, DRC12, MEI1, OR4M1, DNAH10, OSCP1, ROPN1L, APOBEC4, LOXHD1, DNAAF11
